Set: NCI-H2452
Species: Homo sapiens
Database: Harmonizome dataset COSMIC Cell Line Gene CNV Profiles
Description: disease: mesothelioma (Cell Line Ontology, CLO_0008077)
Set type: cell line
Association: gene-cell line associations by copy number variation of gene across cell lines
Measurement: copy number variation by microarray

High copy number (2):
ADAM9 ADAM32

Low copy number (9):
- KRTAP9-6 (keratin associated protein 9-6)
- AMY2A (amylase alpha 2A)
- AMY1A (amylase alpha 1A)
- GSTTP2 (glutathione S-transferase theta pseudogene 2)
- LOC391322 (D-dopachrome tautomerase-like)
- GSTT1 (glutathione S-transferase theta 1)
- IFNA8 (interferon alpha 8)
- IFNA1 (interferon alpha 1)
- IFNE (interferon epsilon)
